# regulation of endothelial cell migration

Organism: Sus scrofa
Source: Gene Ontology annotations
Aspect: biological process
Evidence codes: IEA electronic annotation; ISS sequence or structural similarity

Any process that modulates the rate, frequency, or extent of the orderly movement of an endothelial cell into the extracellular matrix to form an endothelium.

Genes annotated directly (5):
- RHOJ (ras homolog family member J): involved in, IEA
- GLUL (glutamate-ammonia ligase): involved in, ISS
- PTN (pleiotrophin): involved in, ISS
- SEMA4A (semaphorin 4A): involved in, IEA
- EMP2 (epithelial membrane protein 2): involved in, IEA

Further genes annotated to more specific terms (89):
- DNAJA4 (DnaJ heat shock protein family (Hsp40) member A4)
- GPI (glucose-6-phosphate isomerase)
- VASH1 (vasohibin 1)
- GDF2 (growth differentiation factor 2)
- FGF16 (fibroblast growth factor 16)
- MAP2K3 (mitogen-activated protein kinase kinase 3)
- PDCD10 (programmed cell death 10)
- PIK3C2A (phosphatidylinositol-4-phosphate 3-kinase catalytic subunit type 2 alpha)
- MECP2 (methyl-CpG binding protein 2)
- SLIT2 (slit guidance ligand 2)
- BMP10 (bone morphogenetic protein 10)
- DLL4 (delta like canonical Notch ligand 4)
- HIF1A (hypoxia inducible factor 1 subunit alpha)
- FUT1 (fucosyltransferase 1 (H blood group))
- PLPP3 (phospholipid phosphatase 3)
- GREM1 (gremlin 1, DAN family BMP antagonist)
- ATP2B4 (ATPase plasma membrane Ca2+ transporting 4)
- ABL1 (ABL proto-oncogene 1, non-receptor tyrosine kinase)
- PLCG1 (phospholipase C gamma 1)
- DAB2IP (DAB2 interacting protein)
- ANGPT2 (angiopoietin 2)
- PDGFB (platelet derived growth factor subunit B)
- TGFBR3 (transforming growth factor beta receptor 3)
- CD40 (CD40 molecule)
- TGFB1 (transforming growth factor beta 1)
- MEOX2 (mesenchyme homeobox 2)
- ZNF580 (zinc finger protein 580)
- SPRED1 (sprouty related EVH1 domain containing 1)
- NF1 (neurofibromin 1)
- STAT5A (signal transducer and activator of transcription 5A)
- KDR (kinase insert domain receptor)
- WNT5A (Wnt family member 5A)
- VEGFA (vascular endothelial growth factor A)
- HRG (histidine rich glycoprotein)
- APOE (apolipoprotein E)
- NRP1 (neuropilin 1)
- GPLD1 (glycosylphosphatidylinositol specific phospholipase D1)
- TNF (tumor necrosis factor)
- PRKD2 (protein kinase D2)
- FOXC2 (forkhead box C2)
- HDAC5 (histone deacetylase 5)
- AGT (angiotensinogen)
- PIK3CD (phosphatidylinositol-4,5-bisphosphate 3-kinase catalytic subunit delta)
- GAB1 (GRB2 associated binding protein 1)
- ATOH8 (atonal bHLH transcription factor 8)
- ADAM17 (ADAM metallopeptidase domain 17)
- PTPRM (protein tyrosine phosphatase receptor type M)
- PRKCA (protein kinase C alpha)
- SH3BP1 (SH3 domain binding protein 1)
- EGF (epidermal growth factor)
- CARD10 (caspase recruitment domain family member 10)
- FGF18 (fibroblast growth factor 18)
- EPHA2 (EPH receptor A2)
- FGFBP1 (fibroblast growth factor binding protein 1)
- NOTCH1 (notch receptor 1)
- RRAS (RAS related)
- PIK3CB (phosphatidylinositol-4,5-bisphosphate 3-kinase catalytic subunit beta)
- JUP (junction plakoglobin)
- ANXA1 (annexin A1)
- GADD45A (growth arrest and DNA damage inducible alpha)
- TBXA2R (thromboxane A2 receptor)
- ETS1 (ETS proto-oncogene 1, transcription factor)
- HDAC9 (histone deacetylase 9)
- MET (MET proto-oncogene, receptor tyrosine kinase)
- SPARC (secreted protein acidic and cysteine rich)
- FGF4 (fibroblast growth factor 4)
- TMEM201 (transmembrane protein 201)
- P2RX4 (purinergic receptor P2X 4)
- APOH (apolipoprotein H)
- THBS1 (thrombospondin 1)
- PTK2B (protein tyrosine kinase 2 beta)
- HMOX1 (heme oxygenase 1)
- AKT3 (AKT serine/threonine kinase 3)
- ADGRB1 (adhesion G protein-coupled receptor B1)
- PIK3CG (phosphatidylinositol-4,5-bisphosphate 3-kinase catalytic subunit gamma)
- FGF1 (fibroblast growth factor 1)
- SRPX2 (sushi repeat containing protein X-linked 2)
- RGCC (regulator of cell cycle)
- FGFR1 (fibroblast growth factor receptor 1)
- ITGB3 (integrin subunit beta 3)
- ANGPT4 (angiopoietin 4)
- JCAD (junctional cadherin 5 associated)
- PATZ1 (POZ/BTB and AT hook containing zinc finger 1)
- HSPB1 (heat shock protein family B (small) member 1)
- TEK (TEK receptor tyrosine kinase)
- AKT2 (AKT serine/threonine kinase 2)
- CALR (calreticulin)
- SP1 (Sp1 transcription factor)
- GATA3 (GATA binding protein 3)

Identifier: GO:0010594
Parent terms: is a regulation of cell migration
Regulates: regulates endothelial cell migration
Child terms with annotated genes: positive regulation of endothelial cell migration (59); negative regulation of endothelial cell migration (30); regulation of blood vessel endothelial cell migration (56); regulation of endothelial cell chemotaxis (13)
